PMC5722201-NIHMS74480-supplement-Supplementary Dataset 1.xlsx-S6 Tumouroid Signature UP-Unnamed 1
Homo sapiens, Enrichr library Rummagene signatures

Study: PMC5722201
Set type: gene sets mined from supplementary tables of open-access papers
Resource: https://rummagene.com/

Labelled up (170):
ACAT1, AHCY, ALDH1B1, ALDH4A1, ALG3, APEX1, ATIC, ATP5MC1, AURKB, BANF1, BCS1L, BIRC5, BOP1, C1QBP, CCDC85B, CCDC86, CCNB1, CCNB2, CCT2, CCT3, CCT4, CCT7, CDC20, CDCA7, CDK1,
CDKN3, CENPH, CENPM, CENPV, CKS2, CLEC2D, CYC1, DDX39A, DGCR6, DGCR6L, DNAJC9, DNPH1, DPH2, DPM2, DTYMK, ECHS1, EEF1B2, EEF1D, EXOSC4, FBL, FGFR4, FTL, GCAT, GGCT, GGH,
GLYCTK, H2AC20, H2AX, HMBS, HMGN2, HNRNPA1, HNRNPA1L2, HNRNPA1L3, HSPD1, HSPE1, KHK, KPNA2, LSM2, LYSET, MCM3, MCM4, MCM7, MCRIP2, MDH2, MRPL11, MRPL12, MRPL16, MRPL24, MRPL4, MRPL45,
MRPS12, MRPS2, MRPS21, MRPS24, MRPS26, NHP2, NIFK, NIPSNAP1, NME1, NME1-NME2, NME2, NME2P1, NOP56, NOP58, NPM1, NUCLEOLIN, ODC1, PA2G4, PAICS, PCBD1, PCCB, PCLAF, PCNA, PDCD5, PEBP1,
POLD2, POLR2H, PPIF, PRAF2, PRDX3, PRKCSH, PRMT1, PSAT1, PTTG1, PTTG2, PTTG3P, RACK1, RAN, RANBP1, REXO2, RMND5B, RNASEH2A, RPL10A, RPL23, RPL23A, RPL27, RPL32, RPL4, RPL6, RPLP0,
RPLP0P6, RPLP1, RPS12, RPS17, RPS18, RPS20, RPS21, RPS28, RPS5, RPS7, RPSA, RPSA2, RRM2, RUVBL2, SAC3D1, SFXN4, SHMT2, SIGMAR1, SLC25A39, SLIRP, SNAPIN, SNRNP25, SNRPD2, SNRPE, SNRPF,
SRSF6, SSBP1, STMN1, STOML2, TIMM10, TIMM13, TIMM8B, TMEM177, TOMM22, TOMM40, TOMM5, TRIAP1, TRMT112, TRMT5, TYMS, UBE2C, UBE2S, UBE2T, YIF1B, ZWINT
